# M3 non-peptidase homologs (M3-NPH)

Organism: Drosophila melanogaster
Source: FlyBase gene groups

Members (1):
- CG11771 (uncharacterized protein)

Identifier: FBgg0001493
Parent terms: subgroup of Metallo-type non-peptidase homologs (M-NPH); subgroup of Peptidase family m3 (M3)
